# Mast cell, Bladder, Bladder Cancer

Organism: Homo sapiens
Source: CellMarker 2.0
Tissue: Bladder
Condition: Bladder Cancer

Marker genes (2):
- Mast cell tryptase: experiment (PMID 35338085)
- TPSAB1 (tryptase alpha/beta 1): experiment (PMID 33033240)

Cell Ontology: CL:0000097
Papers: Single-cell RNA sequencing highlights the role of inflammatory cancer-associated fibroblasts in bladder urothelial carcinoma. Nature communications 2020 (PMID 33033240) | Immunosuppressive tumor-associated macrophages expressing interlukin-10 conferred poor prognosis and therapeutic vulnerability in patients with muscle-invasive bladder cancer. Journal for immunotherapy of cancer 2022 (PMID 35338085)
